# T-lymphoblast

Organism: Mus musculus
Source: TISSUES (Jensen lab), knowledge channel; confidence from 1 to 5
Aspect: BrendaTissueOBO

Genes annotated directly (1):
- Uhrf1 (ubiquitin-like, containing PHD and RING finger domains, 1): confidence 4, UniProtKB-RC

Identifier: BTO:0001826
Parent terms: is a lymphoblast
